Organism: Mus musculus
Source: miEAA, GO Annotations indirect mature

microRNAs (7):
mmu-miR-380-3p mmu-miR-15a-5p mmu-miR-190a-5p mmu-miR-17-5p mmu-miR-743b-3p mmu-miR-26a-5p mmu-miR-743a-3p

microRNA set: positive regulation of CDP-diacylglycerol-serine O-phosphatidyltransferase activity (GO:1904219)
